# disabling pansclerotic morphea

Organism: Homo sapiens
Source: Rat Genome Database disease ontology annotations
Evidence codes: IAGP association of genotype and phenotype

A localized scleroderma that is characterized by the rapid progression of deep cutaneous fibrosis or pansclerosis that involves the subcutaneous adipose tissue and, occasionally, the fascia, muscles, and bone.

Genes annotated directly (1):
- STAT4 (signal transducer and activator of transcription 4): IAGP from ClinVar; IAGP from OMIM; IAGP from ClinVar PMID:25741868; 1 more

Identifier: DOID:0081373
Synonyms: disabling pansclerotic morphea of childhood; juvenile localized scleroderma
Parent terms: is a localized scleroderma
